NONHSAG031708
Homo sapiens, miEAA, NPInter mature

microRNAs (10):
hsa-miR-532-3p, hsa-miR-300, hsa-miR-18b-5p, hsa-miR-18a-3p, hsa-miR-520a-5p, hsa-miR-4735-5p, hsa-miR-381-3p, hsa-miR-491-3p, hsa-miR-493-5p, hsa-miR-520e-3p
